Organism: Homo sapiens
Source: Probes & Drugs

Targets (4):
- CYP1A2 (cytochrome P450 family 1 subfamily A member 2): biochemical pActivity 8.05
- CYP2D6 (cytochrome P450 family 2 subfamily D member 6 (gene/pseudogene)): biochemical pActivity 7.05
- CYP3A4 (cytochrome P450 family 3 subfamily A member 4): biochemical pActivity 5.51
- SCN8A (sodium voltage-gated channel alpha subunit 8): biochemical pActivity 6.18; cellular pActivity 6.18

Compound: PD119606
